Signaling by NOTCH1 PEST Domain Mutants in Cancer
Homo sapiens, miEAA, miRPathDB Reactome mature

microRNAs (21):
hsa-miR-100-5p, hsa-miR-1203, hsa-miR-130a-3p, hsa-miR-140-5p, hsa-miR-145-5p, hsa-miR-200c-3p, hsa-miR-2681-5p, hsa-miR-30a-3p, hsa-miR-30c-5p, hsa-miR-34a-3p, hsa-miR-3678-3p, hsa-miR-410-3p, hsa-miR-429, hsa-miR-449a, hsa-miR-451a, hsa-miR-615-3p, hsa-miR-653-5p, hsa-miR-6716-5p, hsa-miR-675-5p, hsa-miR-92a-1-5p, hsa-miR-92a-3p
